Organism: Homo sapiens
Source: Enrichr library COVID-19 Related Gene Sets 2021
Set type: gene sets from coronavirus studies: infection signatures, host interactors and screen hits
Resource: https://maayanlab.cloud/covid19/

Genes (417):
ACAA2 ACADS ACADVL ACBD4 ADA ADAP1 AGER AIG1 AK1 ANKRD9 ANXA6 ANXA8 APBB1 APLNR APOE AQP3 ARHGEF15 ARHGEF16 ATF5 ATOX1 ATP2A3 ATRAID AVPI1 BABAM1 BAD
BAMBI BBOX1 BIN1 BIRC7 BOP1 BPIFA1 BSCL2 BTBD6 C1QTNF9 CA4 CBX6 CCDC85B CCL24 CD34 CD3D CDC20 CDC42EP2 CDH16 CDH22 CDK10 CEBPA CHCHD10 CHCHD5 CHMP6 CHP2
CHST12 CIMIP2A CKAP4 CKB CLDN3 CLDN7 CLEC11A CLIC3 CNPY4 COL6A2 COMTD1 COPZ2 COX4I1 COX8A CPE CPNE2 CPT1B CRACR2B CRB3 CRIP1 CRIP2 CRLF1 CRMP1 CRTAC1 CRTAP
CRYBA4 CSK CXCL12 CXCL5 DAD1 DAPK3 DBI DDAH2 DENND2A DGCR6 DHH DHRS1 DHRS4 DNLZ DNPH1 DPYSL4 DUSP14 ECI1 ECSCR EFNB1 ELANE ELOF1 ELOVL1 EMC10 EMID1
EMP3 ENDOV ENTREP1 EPN3 ERF ESAM ETFB EVA1B EVI5L EXOSC7 FABP3 FAM110A FAM110D FAM20C FAM221A FBXL15 FBXO36 FCER2 FHL3 FICD FKBP2 FMNL3 FOXO6 FSBP FXYD2
FXYD6 G0S2 GALK1 GAMT GAS2L1 GDF5 GIT1 GJA4 GJB3 GLIS2 GLRX5 GPR153 GPRC5A GPRC5B GRIK1 GRIN3B GSTA4 GSTM1 GSTM3 GUK1 HEBP2 HES1 HID1 HINT2 HM13
HRAS HSD11B2 HSD17B8 HSD3B7 HSPB2 ID1 IDH2 IER5L IGFBP3 IL33R IMPDH1 JAG2 JOSD2 JUND KIF1C KLF16 KRT7 KRT8 KRTCAP2 LBHD2 LDHB LFNG LGALS1 LMNA LOXL1
LRFN4 LRP3 LRRC61 LSR LTC4S LXN MACROD1 MAL MAP1LC3A MAP2K3 MAT1A MAZ MB MED9 METRN METTL24 METTL2A MFAP2 MGAT4B MGST3 MMP15 MMP19 MMP28 MNMIP1 MOB2
MOSPD3 MPND MPPED2 MRGPRF MRPL23 MRPL4 MRPL43 MRPL52 MRPS16 MRPS18B MXD3 MXRA7 MYCN MYDGF MYL6 MYL6B MYLK2 MYO1H NAA38 NBL1 NCALD NDUFAF3 NDUFB10 NDUFB11 NDUFS3
NDUFV3 NENF NHERF2 NKAIN4 NOL3 NOXO1 NPC2 NPDC1 NPEPL1 NQO1 NREP NRGN NT5DC2 NTHL1 NUDT16L1 NUDT8 NXPH4 OCEL1 OPA3 OVOL3 P3H4 PABPC4 PAK4 PDGFA PHC2
PHGDH PKP3 PLCD1 PLEKHG5 PLLP PLP2 PODXL2 POLR2D POLR2I POMGNT1 PPIA PPP1R3C PRAG1 PRDX2 PRICKLE3 PRKCSH PRKCZ PRR7 PRSS50 PTGER1 PTMS PTOV1 PTP4A3 PWWP2B PYURF
R3HDM4 RAD9A RALGPS2 RAMP2 RARG RARRES2 RASA4 RASL10A RASL12 RCN3 REM1 RFLNB RFNG RHBDD3 RHOD RHOF RNASEK RNF5 ROGDI ROMO1 RPL10A RPS6KA4 RSPO1 S100A16 S100A4
S1PR4 SCAMP4 SCARF2 SCG5 SCGB3A1 SCNM1 SCRN2 SCTR SCX SDHAF1 SDSL SELENOW SEMA3G SEMA6B SERINC2 SFTPC SFXN3 SGSM2 SH3BGR SH3BGRL3 SH3BP5L SHISA4 SIGIRR SIGMAR1 SLC16A11
SLC25A1 SLC27A4 SLC29A1 SLC35E4 SLC39A7 SLC51B SLC7A4 SLCO3A1 SMAGP SMARCD3 SMIM1 SMIM22 SMPD2 SOX18 SPATA2L SPINT2 SPNS1 SPRN SPRYD3 SPSB2 SPSB3 SRD5A3 SRM SSNA1 STARD10
STX1B TACSTD2 TAF10 TAGLN2 TBL3 TEDC1 TESK1 TGFB1I1 THBS3 THY1 TIE1 TIMM10 TIMM13 TIMM17A TINAGL1 TMEM102 TMEM109 TMEM139 TMEM143 TMEM179 TMEM184A TMEM190 TMEM250 TMEM254 TMEM259
TMEM38A TMEM42 TMEM59L TMEM79 TMEM88 TMPRSS2 TMPRSS9 TNFRSF25 TNNI1 TOMM40 TOMM7 TP53I11 TPCN1 TPPP3 TPRG1L TRAPPC1 TRPV6 TSEN34 TSPAN1 TSPAN18 TSPAN9 TUBB6 TXNRD3 TYRO3 UBE2M
UCP2 UCP3 UQCC5 UQCR11 UQCRC1 UXS1 VAMP5 VAT1 VSIG2 VWA1 WFDC1 WRAP73 YBX2 ZBTB20 ZDHHC1 ZNF48 ZNF768

Set: Top 500 down genes for SARS-CoV-2 infection in Mesocricetus auratus hamster lung Day 2 from GSE162208
Study: GSE162208
